Organism: Danio rerio
Source: FishEnrichr library GO Biological Process GeneRIF Predicted zscore
Set type: genes predicted for the term from their co-expression with genes already linked to it

Genes (94):
- ackr3b (atypical chemokine receptor 3b)
- acvrl1 (activin A receptor like type 1)
- alcama (activated leukocyte cell adhesion molecule a)
- amotl2a (angiomotin like 2a)
- angptl1a (angiopoietin like 1a)
- aqp1a.1 (aquaporin 1 (Colton blood group) a, tandem duplicate 1)
- ascl1b (achaete-scute family bHLH transcription factor 1b)
- atoh8 (atonal bHLH transcription factor 8)
- boc (BOC cell adhesion associated, oncogene regulated)
- cav1 (caveolin 1)
- ccdc80 (coiled-coil domain containing 80)
- cdh2 (cadherin 2, type 1, N-cadherin (neuronal))
- cdh5 (cadherin 5)
- cdkn1ca (cyclin dependent kinase inhibitor 1Ca)
- cemip2 (cell migration inducing hyaluronidase 2)
- cldn5a (claudin 5a)
- col18a1a (collagen type XVIII alpha 1 chain a)
- col9a1b (collagen, type IX, alpha 1b)
- crabp2a (cellular retinoic acid binding protein 2, a)
- creb3l2 (cAMP responsive element binding protein 3 like 2)
- crip2 (cysteine rich protein 2)
- cxcl18b (chemokine (C-X-C motif) ligand 18b)
- cyp26b1 (cytochrome P450 family 26 subfamily B member 1)
- dlc (deltaC)
- dpt (dermatopontin)
- dusp6 (dual specificity phosphatase 6)
- ednraa (endothelin receptor type Aa)
- egfl7 (EGF like domain multiple 7)
- egfra (epidermal growth factor receptor a (erythroblastic leukemia viral (v-erb-b) oncogene homolog, avian))
- egr1 (early growth response 1)
- ehd1b (EH domain containing 1b)
- ephb4b (eph receptor B4b)
- flt4 (fms related receptor tyrosine kinase 4)
- fn1a (fibronectin 1a)
- fosab (Fos proto-oncogene, AP-1 transcription factor subunit b)
- fosl2 (FOS like 2, AP-1 transcription factor subunit)
- foxc1a (forkhead box C1a)
- foxc1b (forkhead box C1b)
- frem1b (Fras1 related extracellular matrix 1b)
- gadd45ab (growth arrest and DNA damage inducible alpha b)
- gas6 (growth arrest specific 6)
- gbx2 (gastrulation brain homeobox 2)
- hapln1a (hyaluronan and proteoglycan link protein 1a)
- hey2 (hes related family bHLH transcription factor with YRPW motif 2)
- hmox1a (heme oxygenase 1a)
- hoxb8a (homeobox B8a)
- hoxc9a (homeobox C9a)
- hoxd4a (homeobox D4a)
- il4r.1 (interleukin 4 receptor, tandem duplicate 1)
- itgb1a (integrin subunit beta 1a)
- jam3b (junctional adhesion molecule 3b)
- jdp2b (Jun dimerization protein 2b)
- kank3 (KN motif and ankyrin repeat domains 3)
- kdrl (kinase insert domain receptor like)
- klf6a (KLF transcription factor 6a)
- lamb1a (laminin subunit beta 1a)
- loxl3b (lysyl oxidase like 3b)
- ltbp3 (latent transforming growth factor beta binding protein 3)
- mdka (midkine a)
- meox1 (mesenchyme homeobox 1)
- mmp14a (matrix metallopeptidase 14a (membrane-inserted))
- mmp14b (matrix metallopeptidase 14b (membrane-inserted))
- mmp15a (matrix metallopeptidase 15a)
- mmp2 (matrix metallopeptidase 2)
- neurog1 (neurogenin 1)
- notch3 (notch receptor 3)
- pax9 (paired box 9)
- pdgfrb (platelet-derived growth factor receptor, beta polypeptide)
- piezo1 (piezo type mechanosensitive ion channel component 1 (Er blood group))
- pitx3 (paired-like homeodomain 3)
- plod1a (procollagen-lysine, 2-oxoglutarate 5-dioxygenase 1a)
- ptges (prostaglandin E synthase)
- rpl22 (ribosomal protein L22)
- rpl36 (ribosomal protein L36)
- rps19 (ribosomal protein S19)
- s1pr1 (sphingosine-1-phosphate receptor 1)
- sdc4 (syndecan 4)
- selenon (selenoprotein N)
- serpinh1b (serpin peptidase inhibitor, clade H (heat shock protein 47), member 1b)
- slit3 (slit homolog 3 (Drosophila))
- smad1 (SMAD family member 1)
- socs3a (suppressor of cytokine signaling 3a)
- sox18 (SRY-box transcription factor 18)
- sox7 (SRY-box transcription factor 7)
- sparc (secreted protein, acidic, cysteine-rich (osteonectin))
- spry4 (sprouty homolog 4 (Drosophila))
- stab2 (stabilin 2)
- tbx2b (T-box transcription factor 2b)
- tcf21 (transcription factor 21)
- tie1 (tyrosine kinase with immunoglobulin-like and EGF-like domains 1)
- tmem88a (transmembrane protein 88 a)
- wls (Wnt ligand secretion mediator)
- wt1b (WT1 transcription factor b)
- yap1 (Yes1 associated transcriptional regulator)

Set: arterial endothelial cell differentiation (GO:0060842)
